Organism: Schizosaccharomyces pombe
Source: PomBase single-locus phenotype annotations

Genes whose perturbation gives this phenotype (1):
- rad51 (RecA family recombinase RAD51): rad51delta (deletion, reporter gene assay) PMID:12019258

Phenotype: globally decreased mitotic recombination
A cellular process phenotype in which the occurrence of mitotic recombination is decreased both at recombination hotspots and elsewhere in the genome.
Identifier: FYPO:0005432
Synonyms: globally decreased mitotic recombination during vegetative growth; globally reduced mitotic recombination
Parent terms: is a decreased mitotic recombination
